Organism: Caenorhabditis elegans
Source: Alliance of Genome Resources disease annotations
Evidence codes: IEA electronic annotation

Associated genes (2):
- mthf-1 (putative methylenetetrahydrofolate reductase (NADPH)): implicated via orthology, IEA based on MTHFR (Hsa)
- hsp-60 (Chaperonin homolog Hsp-60, mitochondrial;Heat shock protein 60): marker via orthology, IEA based on HSPD1 (Hsa)

Disease: aphthous stomatitis
A stomatitis characterized by the repeated formation of benign and non-contagious mouth ulcers.
Identifier: DOID:9663
Synonyms: aphtha; Aphthae; Aphthous Ulcer; aphthous ulceration; Aphthous Ulcers; Canker Sore
Parent terms: is a stomatitis
